(+)-EPITAXIFOLIN
Homo sapiens, DGIdb

Targets (4):
- ALOX15 (arachidonate 15-lipoxygenase): DTC
- CYP3A4 (cytochrome P450 family 3 subfamily A member 4): DTC
- HSD17B10 (hydroxysteroid 17-beta dehydrogenase 10): DTC
- NFKB1 (nuclear factor kappa B subunit 1): DTC
